# THAP8 (THAP domain containing 8)

Organism: Homo sapiens
Source: ChEA3 tissue library, adipose
Content: genes co-expressed with the factor in samples of this tissue

Co-expressed genes (300):
DDA1, DNAJC30, CCDC106, SLC39A3, MRPL43, MLF2, PHPT1, MYPOP, RTL8C, CUTA, AKT1S1, MRPL34, SIRT6, TMUB1, TMEM187, POP7, SCAMP3, FDX2, FAM174C, TMEM115, MIEN1, MRPL28, MDH2, MRPL38, ZNF768,
TSR3, JOSD2, SDHAF1, ETV2, LIN7B, SLC33A2, ZFPL1, NUDT16L1, MLST8, SSNA1, KPTN, UBXN6, DOHH, TMEM250, SAC3D1, C1orf122, NAGLU, BSG, YIF1A, POLR2L, MCRIP1, YIPF2, FASTK, GPAA1, CPTP,
FAM234A, TRAPPC6A, TSPO, BBLN, PTDSS2, MRPS34, FAM89B, CRAT, UBTD1, NDUFA11, UBL7, RFNG, MRPL4, SCAND1, COPE, DUSP23, OXLD1, AURKAIP1, RER1, GIPC1, BOLA1, GPR137, RHOD, MRM1, UQCC4,
TOLLIP, TMEM129, EMC6, CAVIN3, C19orf73, MICOS13, NCBP2AS2, DGCR6L, MOSPD3, PIERCE1, KIAA2013, C11orf68, ELOB, MRPS24, TMEM11, MRPS26, SPSB2, UBE2J2, MIIP, SURF2, MRPL12, TBCB, MBD3, DPM3, UQCR11,
BAD, B3GAT3, SLC25A11, CDK2AP2, C19orf53, FAM50B, CHID1, PRDX5, PTRHD1, TPRA1, MPG, TUSC1, MZT2B, SAMD1, CHCHD2, NAA38, CHLSN, B4GALT2, CDC34, MRPS12, EMD, TRMT61A, SDF4, GEMIN7, CHMP1A,
RBM42, TMEM79, CUEDC2, ZNF524, ZNF579, ALKBH7, BABAM1, NICOL1, SEC61B, PUF60, SELENOM, CIAO2B, PAXX, TMEM147, NAA10, PEX10, AC004967.7, ARL2, CDPF1, SLX9, AP2S1, MADCAM1, COX8A, NHP2, BORCS6,
NDUFB10, ELP5, PGLS, CLMB, EEFSEC, GRINA, BOLA2B, TMEM161A, FBXW9, IKBKG, NFKBIL1, COMMD5, STX10, MAP2K2, ALG3, CTU1, ROMO1, ZFTRAF1, RP11-73M18.2, RNF187, ERI3, ATP5IF1, NAPA, ZNHIT2, NDUFS8,
TXN2, DECR2, SCYL1, PIGQ, NDUFC1, ZGPAT, ECI1, FBXL15, TUFM, CLPP, PGP, RCC1L, RNASEK, MACROD1, COX6A1, COMT, RHBDD3, PLPP7, TADA3, ATP5MF, PAOX, BCAT2, HSD11B1L, ANTKMT, METTL26,
BLOC1S4, HMG20B, OAZ1, ADCK5, H2AJ, DNLZ, COX5A, CORO1B, NME4, FAM32A, ENTR1, DDT, ADRM1, COPS9, CMC4, PTGES2, LSM4, PSMD3, DPP7, URM1, OST4, ARSA, MAP1LC3A, NDUFC2, PIN1,
AJM1, C8orf82, AKR7A2, LAMTOR1, FBXL12, TAF6L, ZNF511, ZNF784, TMEM160, UQCC5, TSEN34, JTB, ZNF787, DPM2, ERAL1, ZNF358, SERF2, RPS19BP1, TRIR, RPUSD1, DNPH1, YIPF3, C11orf24, FAM174A, LRRC75B,
COPS7A, NDUFB7, CCDC137, SSR4, LIME1, SWI5, SLC75A1, CCDC22, HRAS, UBAC1, MRPL41, HSPB1, GLI4, SIRT4, LMAN2, NME3, YIF1B, EVI5L, ATG4B, NUDT8, BTBD2, ZNF408, SLC38A10, CCDC71, NOSIP,
REXO4, MON1A, SEC13, VSIG10L, SLC27A4, FLYWCH2, ELP6, FBXW5, STUB1, NDUFA8, C16orf86, CCDC124, IRX2-DT, SIGMAR1, COX5B, TSSC4, CLTA, UBALD1, DCTN3, FAAP100, PHLDA3, CYB561D2, NDUFB11, HSPBP1, SLC25A6
